Gene list: external encapsulating structure part
Species: Homo sapiens
Database: Harmonizome dataset COMPARTMENTS Text-mining Protein Localization Evidence Scores
Description: Any constituent part of an external encapsulating structure, a structure that lies outside the plasma membrane and surrounds the entire cell. (Gene Ontology, GO_0044462)
Set type: cellular component
Association: protein-cellular component associations from automated text-mining of biomedical literature
Measurement: association by text-mining

Genes (174):
AGPS, MANBA, CABYR, GNB1L, FSCB, GZMH, ARAF, EXT1, MEOX2, UBE2D3, ASPG, SLC44A2, SLC6A16, SLC6A9, METTL3, SLC6A13, LSM4, SLC6A12, LSG1, LYZ, SLC6A14, SLC6A18, SLC27A5, SLC6A20, SLC6A17,
XYLT2, SLC6A15, SLC6A11, SLC6A5, SLC6A8, ADGRL4, PGLYRP2, RPLP1, CELA1, PIGY, GUSB, SULT4A1, PTGDR, USP4, SLC6A3, PMM2, LMBRD1, ZFP36, NDST1, SLC6A19, PERP, TUBA1C, SLC6A6, CYP51A1, PPAN,
STRN, ACD, PCTP, KIF15, ST13, PYGB, PYGL, PYGM, SNRNP40, ATXN2, FCN3, DBT, GH2, EBF1, MGAT4C, FER, INVS, NOS3, SPN, KIFC1, TERF1, VEGFA, PTMS, DAZL, MLLT1,
MGAM, PEX1, MCRIP2, LYST, CYP20A1, CHL1, ASNS, TUB, KLK11, AHCY, BLOC1S6, KDR, GALP, DPT, ADD1, DAND5, CALR, UGP2, TP53INP1, IRF6, MPG, STAB2, PIDD1, POLDIP3, HAND1,
CRYGD, CSN1S1, PPP1R15A, PYCR1, SLC6A2, PDSS1, ISG15, CAPNS1, SPAG9, HBA1, PIN1, HBA2, C1QBP, PRDX1, CEL, SKAP2, AXIN2, RTN4R, CD82, SLC6A7, SLC6A1, CARD17P, PPP1R12A, OAT, TPX2,
HLA-G, CENPV, TREH, COX5A, ANXA6, HSPA1A, EIF2AK3, MYB, CP, RHEB, ATN1, SLC6A4, NGFR, TXN, DECR1, SAG, ADSL, VDAC1, MYD88, TUBA1A, HMGA2, HM13, TICAM2, RXRA, MECOM,
GH1, GLA, HSPA4, KLF10, RPTOR, MGP, CSN2, CAV1, SERPINA4, GCK, OGDH, OLR1, SDF4, FLT1, FGF2, IL1B, G6PC1, ITGA2, VWF, JUP, FLG, LAP3, TSPO, ATF4
